Disease: Congenital Aural Atresia
Species: Rattus norvegicus
Database: Rat Genome Database disease ontology annotations
Identifier: DOID:9004309
Synonyms: CAA; congenital aural atresia with hyposmia; TSHZ1-RELATED CONDITION
Parent terms: is a Congenital Abnormalities
Evidence codes: ISO sequence orthology

Genes annotated directly (2):
- Fgfr2 (fibroblast growth factor receptor 2): ISO from ClinVar PMID:25741868
- Tshz1 (teashirt zinc finger homeobox 1): ISO from CTD; ISO from OMIM; ISO from ClinVar PMID:25741868
